Organism: Homo sapiens
Source: Enrichr library PFOCR Pathways 2023
Set type: genes read from a pathway figure of a published paper
Resource: https://pfocr.wikipathways.org/

Genes (19):
CBL, FCGR2B, KIT, IGF1R, BCR, MST1R, INSR, PTPRG, SOS1, CBLB, PTPRJ, TNS4, FLT3, MET, PKD1, PTPRB, SHC1, MPL, FGR

Set: PMC7936661 F3
Study: PMC7936661
